Organism: Homo sapiens
Source: Harmonizome dataset DisGeNET Gene-Disease Associations
Set type: disease
Association: gene-disease associations curated from genetic association studies
Measurement: genetic association by data aggregation from genome-wide association and other genetic association studies

Genes (7):
ACR, ADAM17, IFIH1, IL15, PUF60, TRIM28, WDFY4

Gene set: Amyopathic Dermatomyositis
Link: https://www.disgenet.org/browser/0/1/0/C0406645
